Organism: Homo sapiens
Source: Harmonizome dataset DISEASES Text-mining Gene-Disease Association Evidence Scores 2025
Set type: disease
Association: gene-disease associations from automated text-mining of biomedical literature
Measurement: association by text-mining

Genes (383):
NGF, PMP2, SNCA, MBP, MOG, IFNG, CD4, TNF, IL6, IL1B, APP, BDNF, IL10, IL17A, IL4, NFASC, GLDN, CD8A, GDNF, FOXP3, AIF1, MAPT, MAG, TGFB1, GFAP,
ALB, CCL2, MAP2, IL2, TLR4, TARDBP, INS, NEFL, MLLT1, TAC1, PXDN, BACE1, PXDNL, CRP, GAP43, TH, AKT1, CASP3, APOE, RBFOX3, CNTNAP1, PSEN1, SEPTIN9, IL1A, LRRK2,
CD86, CXCL10, CD68, TLR2, SYP, IFNB1, PRKN, DLG4, S100B, TRPV1, GAPDH, FGF2, CXCL8, PINK1, ACTB, UCHL1, PTGS2, JUN, IL18, GSK3B, NES, ICAM1, CCL3, CX3CR1, HMOX1,
NEFH, NTF3, CREB1, ITGAM, PARK7, BCL2, MMP9, ACHE, NGFR, NTRK1, CCL5, CNTF, SYN1, CDK5, IL9, CX3CL1, IL13, CHAT, PMP22, IL5, ACE2, MTOR, NFKB1, PIK3CG, CYCS,
PIK3CB, SOD1, PIK3CD, CNTN1, NTRK2, PIK3CA, CCNDBP1, CD80, MYD88, NLRP3, CCR2, SDHD, FN1, IDE, PTPRC, MAPK3, STAT3, IFNA1, SLC6A3, CASP1, HTT, CD28, IGF1, FOS, DPYSL5,
TLR1, TBX21, THY1, EGF, CSF2, CD40, CXCL13, BCHE, VCAM1, CKM, BAX, SCN9A, CNP, PSEN2, CKB, PRX, IL22, CKMT2, CKMT1B, CCR5, C9orf72, GPT, TLR9, CTLA4, TREM2,
GRIN2B, FGF8, MPZL1, SIRT1, SNCG, RHOA, CCL4, POMC, SCN8A, NCAM1, FUS, NFE2L2, CXCL12, NFKBIA, ACE, GALC, OR4F29, MPO, SLC1A2, TP53, CXCR3, GPX8, ATP13A2, HSPA4, GPX6,
SCN10A, FGF17, GPX5, NTF4, SYN2, GPX7, TNFRSF1A, GPX2, MUSK, FGF20, TRPA1, DPYSL2, GPX3, MAOB, FGF10, FGF3, MARVELD1, SOX10, C3, PPARG, OLIG2, FGF4, FGF16, FGF6, FGF7,
FGF22, FGF5, MAP1B, FGF9, FGF18, AIMP1, EPO, MRC1, NRG1, SNAP25, SYN3, CNTNAP2, LTA, CLDN5, CD19, OPTN, CDC42, MAOA, MMEL1, HMGB1, PIK3C3, ITGAX, SELL, BECN1, PPP1R3A,
NAT2, FASLG, DNAH8, CD44, P2RX4, SQSTM1, DCX, ARTN, STAT1, CD276, TLR3, RORC, JAK2, GPR32, SNCAIP, CTNNB1, PRKACB, PRKACG, MME, MAPK8, CXCR4, CXCL9, CSF3, PRKACA, BIN1,
VPS35, BCL2L1, SOX1, ARG1, IL17F, S1PR5, TUBB3, CASP9, CD274, NRCAM, GOLGA6L6, PAX6, ISL1, PDCD1, CXCL1, CCDC122, NOS2, PRTN3, FCGR3B, TLR6, POU4F1, LRP8, TRAF6, CD40LG, IL1R1,
FCGR3A, GAD2, IL15, SELE, FGF13, GATA3, ICOS, AMPH, IDO1, SLC17A7, KCNJ10, MYH14, PTRHD1, CASP8, HIF1A, SHTN1, NTN1, ENO2, NCSTN, OCLN, CALM3, GRIA1, S1PR3, PRNP, NRTN,
IFNA2, KEAP1, LGI1, EGR2, MMP3, PPARGC1A, TJP1, PLP1, CACNA1B, DNAJC5, SLC1A3, RAG1, ITGA4, CALML3, CALML5, SEMA3A, CSF1, MIF, SOX2, P2RX3, IL33, SPP1, MFN2, CCR1, CALML4,
RTN3, CALML6, HLA-DRB1, KNG1, VIP, SRC, CHST2, COCH, RBP3, DCTN1, PTN, SNCB, PRPH, OR4F16, DEFB110, NOS1, CCK, SPTBN4, GRN, ATF3, CALB1, TBK1, RTN4, TSPO, AGT,
FYN, ATG5, P2RX2, DES, TRPC4, EGFR, TLR7, GSR, TTR, TRPC1, NOD2, LINGO1, IL7, SCN11A, FRMD7, FPR2, SCRT1, NELFCD, IDO2, CCL11, FCGR2B, SPON1, NRBF2, UBQLN2, DNTT,
ERVW-1, RTN4R, NEUROD1, CD163, TFRC, PSENEN, F2R, SLC1A1

Gene list: Neuritis
